junctions
Homo sapiens, Harmonizome dataset Phosphosite Textmining Biological Term Annotations

Set type: biological term
Association: protein-biological term associations by occurrence of biological term in abstracts of publications describing phosphosite on protein
Measurement: association by text-mining

Genes (122):
- ADD1 (adducin 1)
- AFDN (afadin, adherens junction formation factor)
- AJUBA (ajuba LIM protein)
- AKT1 (AKT serine/threonine kinase 1)
- AMOT (angiomotin)
- APP (amyloid beta precursor protein)
- ARHGAP31 (Rho GTPase activating protein 31)
- BAIAP2 (BAR/IMD domain containing adaptor protein 2)
- BLM (BLM RecQ like helicase)
- BRIP1 (BRCA1 interacting DNA helicase 1)
- CD247 (CD247 molecule)
- CDH1 (cadherin 1)
- CDH5 (cadherin 5)
- CDK16 (cyclin dependent kinase 16)
- CDK2 (cyclin dependent kinase 2)
- CDKN1B (cyclin dependent kinase inhibitor 1B)
- CDX2 (caudal type homeobox 2)
- CEACAM1 (CEA cell adhesion molecule 1)
- CHRNB1 (cholinergic receptor nicotinic beta 1 subunit)
- CHRND (cholinergic receptor nicotinic delta subunit)
- CITED2 (Cbp/p300 interacting transactivator with ED-rich tail 2)
- CLDN1 (claudin 1)
- CLDN16 (claudin 16)
- CLDN2 (claudin 2)
- CLDN3 (claudin 3)
- CLDN4 (claudin 4)
- CLDN5 (claudin 5)
- CLDN7 (claudin 7)
- CREB1 (cAMP responsive element binding protein 1)
- CTNNB1 (catenin beta 1)
- CTNND1 (catenin delta 1)
- CTNND2 (catenin delta 2)
- CTTN (cortactin)
- DCLRE1C (DNA cross-link repair 1C)
- DLG1 (discs large MAGUK scaffold protein 1)
- DYNLL1 (dynein light chain LC8-type 1)
- EGFR (epidermal growth factor receptor)
- ELAVL1 (ELAV like RNA binding protein 1)
- EPB41 (erythrocyte membrane protein band 4.1)
- ERBB2 (erb-b2 receptor tyrosine kinase 2)
- EZR (ezrin)
- F11R (F11 receptor)
- FES (FES proto-oncogene, tyrosine kinase)
- FGFR2 (fibroblast growth factor receptor 2)
- GJA1 (gap junction protein alpha 1)
- GJA4 (gap junction protein alpha 4)
- GJA8 (gap junction protein alpha 8)
- GJB1 (gap junction protein beta 1)
- GJB3 (gap junction protein beta 3)
- GJC1 (gap junction protein gamma 1)
- GJD2 (gap junction protein delta 2)
- IGF1R (insulin like growth factor 1 receptor)
- JAM2 (junctional adhesion molecule 2)
- JUP (junction plakoglobin)
- KDR (kinase insert domain receptor)
- KRT8 (keratin 8)
- MAPK1 (mitogen-activated protein kinase 1)
- MAPK14 (mitogen-activated protein kinase 14)
- MAPK3 (mitogen-activated protein kinase 3)
- MAPK8 (mitogen-activated protein kinase 8)
- MAPK9 (mitogen-activated protein kinase 9)
- MAPRE3 (microtubule associated protein RP/EB family member 3)
- MARK2 (microtubule affinity regulating kinase 2)
- MUC1 (mucin 1, cell surface associated)
- MUSK (muscle associated receptor tyrosine kinase)
- MYH10 (myosin heavy chain 10)
- MYL12B (myosin light chain 12B)
- MYL9 (myosin light chain 9)
- NCAM1 (neural cell adhesion molecule 1)
- NECTIN2 (nectin cell adhesion molecule 2)
- NGEF (neuronal guanine nucleotide exchange factor)
- NPHS1 (NPHS1 adhesion molecule, nephrin)
- OCLN (occludin)
- PAK1 (p21 (RAC1) activated kinase 1)
- PARD3 (par-3 family cell polarity regulator)
- PARD3B (par-3 family cell polarity regulator beta)
- PDE4A (phosphodiesterase 4A)
- PDHA1 (pyruvate dehydrogenase E1 subunit alpha 1)
- PECAM1 (platelet and endothelial cell adhesion molecule 1)
- PKD1 (polycystin 1, transient receptor potential channel interacting)
- PLCG1 (phospholipase C gamma 1)
- PLEKHG5 (pleckstrin homology and RhoGEF domain containing G5)
- PPP1R1A (protein phosphatase 1 regulatory inhibitor subunit 1A)
- PRKCD (protein kinase C delta)
- PRKCQ (protein kinase C theta)
- PRKCZ (protein kinase C zeta)
- PRKD1 (protein kinase D1)
- PTEN (phosphatase and tensin homolog)
- PTK2 (protein tyrosine kinase 2)
- PTK2B (protein tyrosine kinase 2 beta)
- PVR (PVR cell adhesion molecule)
- PXN (paxillin)
- RAB11FIP2 (RAB11 family interacting protein 2)
- RB1 (RB transcriptional corepressor 1)
- RBM8A (RNA binding motif protein 8A)
- RET (ret proto-oncogene)
- RNPS1 (RNA binding protein with serine rich domain 1)
- RPS6 (ribosomal protein S6)
- RPS6KA3 (ribosomal protein S6 kinase A3)
- RPS6KB1 (ribosomal protein S6 kinase B1)
- SCRIB (scribble planar cell polarity protein)
- SEC14L2 (SEC14 like lipid binding 2)
- SF1 (splicing factor 1)
- SLC12A1 (solute carrier family 12 member 1)
- SLC4A1 (solute carrier family 4 member 1 (Diego blood group))
- SMAD2 (SMAD family member 2)
- SNAI1 (snail family transcriptional repressor 1)
- SNTA1 (syntrophin alpha 1)
- SPHK1 (sphingosine kinase 1)
- SRC (SRC proto-oncogene, non-receptor tyrosine kinase)
- STIM1 (stromal interaction molecule 1)
- STK26 (serine/threonine kinase 26)
- STMN1 (stathmin 1)
- TCF4 (transcription factor 4)
- TIAM1 (TIAM Rac1 associated GEF 1)
- TJP1 (tight junction protein 1)
- TJP2 (tight junction protein 2)
- TP53 (tumor protein p53)
- UPF1 (UPF1 RNA helicase and ATPase)
- VASP (vasodilator stimulated phosphoprotein)
- VCL (vinculin)
- YES1 (YES proto-oncogene 1, Src family tyrosine kinase)
